# autophagy

Organism: Nakaseomyces glabratus CBS 138
Source: Gene Ontology annotations
Aspect: biological process
Evidence codes: IEA electronic annotation

The cellular catabolic process in which cells digest cellular materials, such as organelles and other macromolecular constituents, or non-self materials such as intracellular pathogens. Autophagy serves to provide essential nutrients under conditions of cellular stress; or can remodel intracellular structures during cell differentiation.

Genes annotated directly: acts upstream of or within, IEA (6):
- ATG17 (protein kinase regulatory subunit ATG17)
- CAGL0H05577g
- CAGL0B03619g
- CAGL0M02343g
- CAGL0C03245g
- CAGL0I03652g

Further genes annotated to more specific terms (10):
ATG1, ATG11, CAGL0A04675g, CAGL0B02101g, CAGL0D05148g, CAGL0D05852g, CAGL0I05808g, CAGL0J01001g, CAGL0J03542g, CAGL0J07304g

Identifier: GO:0006914
Parent terms: is a catabolic process; is a process utilizing autophagic mechanism
Child terms with annotated genes: autophagy of mitochondrion (4); macroautophagy (13)
